# abnormal vertebral arch morphology

Organism: Mus musculus (genes given as human orthologs)
Source: Harmonizome dataset MPO Gene-Phenotype Associations
Set type: phenotype
Association: gene-phenotype associations from phenotyping studies of knockout mice
Measurement: association by various assays depending on phenotype

any structural anomaly of the dorsal bony and/or cartilaginous part of a vertebra, consisting of a pair of pedicles, a pair of laminae, and seven processes (four articular processes, two transverse processes, and one spinous process) (Mammalian Phenotype Ontology, MP_0004599)

Genes (79):
ACP2, AFF3, APAF1, ARID4A, ARID5B, BMP4, BMP5, BMPER, CDX1, CHRD, CHST11, COL12A1, COL2A1, COMMD3-BMI1, DLL3, DNM3OS, EPCIP, ESCO1, EVC, FGF9, FKBP8, FOSL2, FOXC1, FOXC2, FTO,
GLI3, GRHL3, HES7, HOXB2, HOXD10, ITGB1BP1, KAT14, KMT2A, LASP1, LMX1A, LRIG1, LRP6, MDFI, MESP2, MYF5, MYSM1, NKX3-2, NOG, PAX1, PDGFC, PIP4K2B, PKD1, POFUT1, PSEN1, RAB23,
RAI1, RARA, RARB, RARG, RIPPLY2, RPL38, RPS7, SEC23A, SELENON, SGPL1, SLC44A5, STARD5, SUPV3L1, SUZ12, TACC3, TBX1, TBX15, TBX18, TBX6, TBXT, TGFB2, TRAF4, TRPM6, TSHZ1, TULP3,
TWSG1, UNCX, VANGL2, ZIC2

Link: http://www.informatics.jax.org/searches/Phat.cgi?id=MP:0004599
